SNX3 (Saccharomyces cerevisiae): relations recorded in curated interaction databases

SNX3 interacts with ADH1 (IntAct/BioGRID) [PMID 15263065, 21036361]; CCR4 (BioGRID) [PMID 29158339]; LSM1 (BioGRID) [PMID 23222640]; PCF11 (IntAct) [PMID 14690591]; VPS29 (BioGRID) [PMID 24344282]; VPS35 (BioGRID) [PMID 17892535]; YIF1 (IntAct/BioGRID) [PMID 15263065].